Organism: Candida dubliniensis CD36
Source: Gene Ontology annotations
Aspect: biological process
Evidence codes: IEA electronic annotation

Genes annotated directly (1):
- IQG1 (Iqg1p): acts upstream of or within, IEA

GO term: actomyosin contractile ring assembly actin filament bundle convergence
A process of actin filament bundle distribution that occurs in the context of assembling an actomyosin contractile ring during cytokinesis, and that results in the compaction of actin filaments into a tight ring.
Identifier: GO:0071520
Synonyms: actin filament bundle convergence involved in cytokinetic actomyosin contractile ring assembly
Parent terms: is a actin filament bundle convergence; is a actomyosin contractile ring assembly actin filament organization
